Gene list: post-mRNA release spliceosomal complex (GO:0071014)
Species: Saccharomyces cerevisiae
Database: YeastEnrichr library GO Cellular Component 2018
Set type: genes annotated to a Gene Ontology cellular component

Genes (12):
BRR2, CLF1, GBP2, HRB1, ISY1, NTR2, PIN4, PRP43, PRP45, SPP382, SYF1, SYF2
